# fibrolamellar carcinoma

Organism: Caenorhabditis elegans
Source: Alliance of Genome Resources disease annotations
Evidence codes: IEA electronic annotation

A hepatocellular carcinoma characterized microscopically by laminated fibrous layers interspersed between the tumour cells. The polygonal, deeply eosinophilic tumor cells arise in non-cirrhotic livers.

Associated genes (4):
- hmp-2 (Armadillo/beta-catenin-like repeat protein;Beta-catenin-like protein hmp-2): implicated via orthology, IEA based on CTNNB1 (Hsa)
- egl-15 (Myoblast growth factor receptor egl-15;receptor protein-tyrosine kinase): marker via orthology, IEA based on FGFR1 (Hsa)
- kin-1 (cAMP-dependent protein kinase catalytic subunit): implicated via orthology, IEA based on PRKACA (Hsa)
- cah-5 (Putative carbonic anhydrase 5): marker via orthology, IEA based on CA12 (Hsa)

Identifier: DOID:5015
Synonyms: fibrolamellar hepatocellular carcinoma; fibrolamellar variant of hepatocellular carcinoma; hepatocellular carcinoma (fibrolamellar variant); oncocytic hepatocellular tumor
Parent terms: is a hepatocellular carcinoma
